Organism: Xenopus laevis
Source: Gene Ontology annotations
Aspect: molecular function
Evidence codes: IEA electronic annotation

Genes annotated directly (2):
- ganab.L (glucosidase II alpha subunit L homeolog): enables, IEA
- ganab.S (glucosidase II alpha subunit S homeolog): enables, IEA

GO term: glucan 1,3-alpha-glucosidase activity
Catalysis of the hydrolysis of terminal (1->3)-alpha-D-glucosidic links in 1,3-alpha-D-glucans.
Identifier: GO:0033919
Parent terms: is a alpha-glucosidase activity
